Phenotype: abnormal neurotransmitter uptake
Species: Mus musculus
Database: Mouse Genome Informatics, Mammalian Phenotype annotations of single-gene genotypes
Description: aberration in the reabsorption of endogenous signaling molecules released into a synaptic cleft; neurotransmitters are released on excitation from the axon terminal of a presynaptic neuron of the central or peripheral nervous system and travel across the synaptic cleft to either excite or inhibit the target cell
Identifier: MP:0003444
Parent terms: is a abnormal synaptic transmission

Genes whose perturbation gives this phenotype (8):
- Slc18a2 (solute carrier family 18 (vesicular monoamine), member 2): Slc18a2<tm1Mca>/Slc18a2<+> PMID:9427251
- Slc6a1 (solute carrier family 6 (neurotransmitter transporter, GABA), member 1): Slc6a1<tm1Lst>/Slc6a1<tm1Lst> PMID:12815026
- Park7 (Parkinson disease (autosomal recessive, early onset) 7): Park7<tm1Shn>/Park7<tm1Shn> PMID:15721235
- Eef1a2 (eukaryotic translation elongation factor 1 alpha 2): Eef1a2<wst>/Eef1a2<wst> PMID:15835265
- Slc17a7 (solute carrier family 17 (sodium-dependent inorganic phosphate cotransporter), member 7): Slc17a7<tm1Edw>/Slc17a7<tm1Edw> PMID:15118123
- Slc17a8 (solute carrier family 17 (sodium-dependent inorganic phosphate cotransporter), member 8): Slc17a8<tm1Selm>/Slc17a8<tm1Selm> PMID:18278042
- Slc6a4 (solute carrier family 6 (neurotransmitter transporter, serotonin), member 4): Slc6a4<tm2.1Rbl>/Slc6a4<tm2.1Rbl> PMID:22431635
- Slc6a3 (solute carrier family 6 (neurotransmitter transporter, dopamine), member 3): Slc6a3<tm1Hhg>/Slc6a3<tm1Hhg> PMID:16754872
